Organism: Homo sapiens
Source: miEAA, GO Annotations indirect mature

microRNAs (15):
- hsa-miR-603
- hsa-miR-935
- hsa-miR-8485
- hsa-miR-16-5p
- hsa-miR-3941
- hsa-miR-362-3p
- hsa-miR-329-3p
- hsa-let-7c-5p
- hsa-miR-6504-3p
- hsa-miR-30a-5p
- hsa-miR-4789-5p
- hsa-miR-190a-3p
- hsa-miR-5580-3p
- hsa-miR-5011-5p
- hsa-miR-4719

microRNA set: positive regulation of aspartate secretion (GO:1904450)
